# PMC4496176-oncotarget-06-8687-s003.xls-breast Down-Regulated-05016 Huntington S Disease 25

Organism: Homo sapiens
Source: Enrichr library Rummagene signatures
Set type: gene sets mined from supplementary tables of open-access papers
Resource: https://rummagene.com/

Labelled down (17):
PATZ1, IKZF1, ZNF143, MYOD1, TCF4, EGR3, NF1, CREB1, HSF1, RFX1, CEBPA, ZIC3, NKX3-1, GATA4, YY1, PAX3, NRF1

Study: PMC4496176
